# POU5F1-16767105

Organism: Mus musculus
Source: Enrichr library ESCAPE
Set type: gene sets from embryonic stem cell studies: binding targets, perturbation responses, interactions and screen hits
Resource: http://www.maayanlab.net/ESCAPE/

Up-regulated or higher (462):
1700001G11Rik, 1700097N02Rik, 2410006H16Rik, 2500002B13Rik, 2810025M15Rik, 4921513H07Rik, 4930444M15Rik, 4930570E03Rik, 9330179C17Rik, 9330199F22Rik, 9430015G10Rik, A2m, A430091L06Rik, AA986891, Aasdhppt, Abcg1, Abhd10, Abtb3, Acacb, Acot1, Acp6, Actn3, Adap1, AI467606, Akap12,
Akr1b1, Akr1b8, Aldh2, Aldoc, Ampd3, Ano9, Aplp1, Apoe, Apool, Arl4a, Armcx2, Arrdc3, Atp1b1, Atp6ap2, AU015738, AU020094, AW742793, B3GNT1, B4galnt4, BB182297, Bbs2, BC024479, Bcar3, Bhlhe40, Bid,
Bnc2, Bnip3, Btbd2, Bub1, Hpca, Calca, Capn5, Capn7, Cavin1, Cbr3, Ccdc3, Ccn2, Cd68, Cdyl2, Cecr2, Celf5, Cenpk, Cenpv, Cep55, Chac1, Cklf, Clcn2, Clcn6, Clk1, Clmb,
Clns1a, Cmtm6, Cnpy1, Cntfr, Cobl, Coq8a, Cox6b2, Coxfa4l2, Cpe, Crabp1, Cripto, Crmp1, Cryl1, Csad, Ctbp2, Cth, Cyp2c38, Cyp2s1, D630050G16Rik, Dalrd3, Dapp1, Dcbld1, Dcph1, Def6, Dhrs7,
Dhtkd1, Dlc1, Dll1, Dmd, Dnajc6, Dock6, Dppa5a, Dpy30, Dpys, Dpysl3, Dtx1, Dvl2, E2f2, Eefsec, Egr1, Eif4b, Ell2, Emp1, Eno3, Enoph1, Enox1, Enpp3, Epcam, Epdr1, Epha2,
Epha4, Ephx2, Esrp1, Etfbkmt, Etv4, Etv5, Evc, Fah, Fblim1, Fbln1, Fgf15, Fgf17, Fgf4, Fhod3, Foxp1, Frs3, Fry, Fstl1, Fxyd1, Fzd5, Fzd7, G2e3, Azin2, Galnt12, Gas5,
Gbx2, Gdf3, Gfod1, Gfpt2, Gid8, Gjc1, Gli2, Glul, Gmcl1, Gna14, Gng3, Gngt2, Gpd2, Gprasp2, Gpt2, Grb10, Grtp1, Gstt2, Gtpbp10, Gtsf1, Gtsf1l, Gsr, Hacl1, Haus5, Hck,
Hdac11, Helb, Hes6, Hexb, Hibadh, Hikeshi, Hmces, Hsd17b11, Hsd17b14, Hsf2bp, Icam1, Ier2, Ifitm1, Ifitm3, Ifrd1, Igfbp5, Igsf21, Ikbkb, Il17rd, Ina, Inhbb, Itm2a, Itpka, Itpr1, Ivns1abp,
Jade2, Jam2, Kank2, Kbtbd11, Kcnk5, Kdelr3, Kdm2b, Kit, Klf10, Klf2, Klf4, Klf5, Klhl24, Klhl8, Klk8, Lama1, Laptm4b, Lars2, Lef1, Lefty1, Lgals3, Lifr, Liph, Loxl2, Lrp11,
Lrrc34, Ltbp4, Ly6g6d, Fez1, Macroh2a3, Manba, Mapt, Mcam, Mcf2, Mcf2l, Mettl18, Mical1, Mid1ip1, Mkrn1, Mllt11, Mmp2, Morc1, Mov10, Mras, Msantd3, Mutyh, Mxi1, Mycn, Myl4, Myo1f,
Naip3, Ndc1, Ndrg2, Ndufb11b, Nefh, Neurod1, Ngfr, Nid2, Nit2, Nme7, Nmnat2, Nnt, Nodal, Myc, Nos3, Notch4, Notum, Nphs1, Nr0b1, Nr1d2, Nrtn, Ntn1, ODZ3, Oip5, Ooep,
Otx2, Palld, Parp12, Patl2, Pax6, Pcmtd2, Pcolce, Pcolce2, Pcsk6, Pcyt1b, Pde1b, Pdk1, Pdk3, Pdzd4, Pfkp, Pgap6, Phc1, Pitpnc1, Pitx2, Pak1, Pla2g1b, Platr10, Plcd3, Plch1, Plxdc1,
Poc5, Pola1, Pole, Pole2, Poli, Polr3gl, Pomt1, Porcn, Pou4f2, Pou5f1, Ppm1j, Ppp1r1a, Prdm5, Prelid2, Prps2, Prr15l, Prune2, Psma8, Psph, Ptch1, Ptp4a3, Pycard, Qdpr, Rad51c, Rapgef3,
Rara, Rarg, Rasgrp2, Rbmxl2, Rbpms2, Rest, Retsat, Rex2, Rhox3a, Ric8b, Rigi, Rimklb, Rmnd5b, Rnf13, Rpap1, Rps6ka2, Rps6ka4, Sall1, Sap30, Sbk1, Schip1, Scpep1, Tdh, Sema4a, Sema5b,
Septin1, Sfrp1, Sfrp2, Sgk1, Spp1, Sinhcaf, Sirt3, Skap2, Slc12a8, Slc17a9, Slc27a2, Slc29a1, Slc2a8, Slc35f2, Slc39a14, Slc47a1, Slc7a3, Slc7a7, Smarcd1, Smarcd3, Smo, Smtnl2, Snhg6, Snhg8, Snord22,
Snta1, Socs2, Sohlh2, Sort1, Sox3, Spg21, Spink1, Spire2, Sptbn4, Srsf2, Stag3, Stambpl1, Stmn2, Stoml1, Sugp2, Sulf1, Syce3, Tcea3, Tcl1, Tcp11l2, Tdrd12, Tet2, Tex14, Tgif1, Tgm1,
Tgm3, Tle5, Tm7sf3, Tmeff1, Tmem14a, Tmem170, Tmem209, Tmem39a, Tmem88, Tmem94, Tnfsf13, Tnfsf8, Topbp1, Trh, Trim13, Trim63, Triml1, Trps1, Tsacc, Tspan7, Tstd3, Tuba4a, Tug1, Txnip, Tyro3,
Uba3, Ubr7, Uchl1, Usp11, Usp28, Utf1, Utrn, Vax2, Vegfc, Vps26a, Wasf1, X99384, Xkr5, Zbtb8a, Zc3h7b, Zcchc3, Zfas1, Zfp296, Zfp365, Zfp383, Zfp42, Zfp423, Zfp428, Zfp451, Zfp473,
Zfp532, Zfp57, Zfp653, Zfp7, Zfp740, Zfp799, Zfp819, Zfta, Zic3, Zmym3, Zmynd8, Zswim1

Down-regulated or lower (458):
2200002D01Rik 4930577N17Rik 6030432P03Rik 8030474K03Rik 9330159N05Rik A130038J17Rik AA416451 AA517471 AA571391 Aak1 Abhd5 Acadvl Acsl4 Acta1 Adgrl2 Adra2b Afap1 Aggf1 Ago2 AI597468 Aif1l AK3L1 Akt1 AL118294 Amn
Amotl2 Anapc10 Anxa1 Anxa3 Anxa5 App Arhgap21 Arhgap9 Arhgef16 Arl4c Arpc2 Asl Atn1 Atrx AU015559 AU015836 AU018574 AW743107 B2m Bach1 Bag5 Batf3 BB143722 Bbx BC016423
BC031361 Bcl11b Bcor Bend4 Bhmt Bicd2 Bmp1 Bmp8b Bpnt2 Btg2 Ca2 Ca4 Cacnb3 Calcoco2 Cald1 Calm3 Camkk2 Capn6 Card10 Casd1 Casp8ap2 Cbfa2t3 Cbln1 Cbx4 Ccdc186
Ccdc43 Ccn1 Cd164 Cd24a Cd2ap Cd82 Cda Cdc42ep1 Cdc50a Cdh5 Cdk12 Cdkn1a Cdkn1c Cdx2 Cebpb Cemip2 Cers2 Cidea Cited1 Clcn5 Cldn3 Cldn4 Cldn6 Cldn7 Cldnd1
Cln6 Clu Cnn2 Cog7 Col4a1 Col4a2 Commd7 Cotl1 Cpm Creb3 Crispld2 Crlf2 Crxos Cryz Csde1 Csf1 Csnk1g1 Csrp1 Cyba D030041H20RIK D230044P21Rik D2Ertd612e D3Ertd452e D3Wsu167e D7Ertd143e
D7Zem2 Ddah1 Ddx3y Desi2 Dgcr8 Dkk1 Dlx3 Dmrt1 Dnajc12 Dusp3 Dusp4 Dusp8 Dusp9 Dynll2 Dynlt3 Dyrk2 Dysf E030003N13Rik Echdc2 Efhd2 Efnb1 Ehd2 Eif4g3 Elmo3 Eomes
Epb41l1 Erbb3 Errfi1 Esx1 Exoc3l4 Exoc6 Extl1 F11r Fabp3 Fabp5 Fads2 Fads6 Fam117a Fam20b Fam3c Fam89a Fbxl12 Fbxo21 Fem1b Fgfbp1 Fgfr2 Fhl1 Fhod1 Fkrp Flnb
Fndc3b Frmd6 Fthl17a Fut8 Fxyd2 Fxyd6 Gadd45g Gale Gata1 Gata2 Gchfr Gfpt1 Gjb2 Gjb3 Gjb5 Glod5 Glrx Gprc5c Grhl3 Grin1 Gsn Gstk1 Gstm2 Gstt1 Gyg1
H1f2 Hacd1 Hand1 Hexa Hgsnat Hic2 Hk1 Hmgb3 Hmgcs1 Hmox1 Cpd Hpn Hsdl1 Hspa1b Hspb2 Id2 Ift43 Igf2os Ilk Ino80d Iqgap1 Irx3 Kank4 Kctd15 Khsrp
Klhl13 Klhl2 Kmt5a Kndc1 Krt18 Krt19 Krt7 Krt8 Larp4 Lbh Lclat1 Ldlrap1 Lgals1 Lgals6 Limd1 Lmna Lonrf3 Lpgat1 Lpp Lrrn4 Lrrfip1 Lsr Lxn Ly6a Magea9
Mapk13 Mat2a Mb21d2 Pcm1 Mbnl3 Mdfic Mdm2 Mettl26 Mettl27 Mex3b Mex3c Mfn2 Mgat4b Mgll Mib1 Micu2 Mogat2 Morc4 Mta3 Mycbp Myh9 Myl3 Nap1l1 Napg Nbeal1
Nckap1 Ncoa2 Ndrg1 Nfkbiz Nkain4 Nol4l Nptn Nrk Nuak1 Nudt18 Nxf7 Oplah Ormdl3 Osbpl9 Otud1 P2rx4 Pappa2 Pard6b Parm1 Parva Pcgf5 Pcsk1n Pcyt2 Pdgfrb Pdlim2
Pea15a Peg10 Pelo Phc2 Phlda1 Phlda2 Pik3r3 Plac1 Plcd1 Plet1 Plin2 Plk2 Pmvk Podxl Ppp2r5e Prag1 Pramel13 Prmt2ip Prss8 Prtg Ptgr1 Ptp4a2 Ptpn11 Ptpn12 Purb
Pmp22 Pygl R3hcc1 Rab10 Rab20 Rab33b Rab3il1 Rab5a Rab6b Rai1 Rapgef2 Rassf8 Rbm4 Rbms1 Rbp1 Rell1 Retreg1 Rexo2 Rflnb Rgcc Rhob Rhou Rhox4b Rhox5 Rhox6
Rhox9 Rhpn2 Rin1 Ripk4 Rlig1 Rnf128 Rnf213 Rnf7 Rock1 Rragd Ryk S100a11 S100a13 S100a6 Sack1g Sbsn Scn1b Sct Scyl2 Sdc4 Selenoi Selenon Selenot Sema4c Septin4
Serpinb9b Serpinb9f Serpine1 Serpinh1 Setd7 Sfmbt2 Sh3bp1 Sh3glb1 Shroom3 Slc25a10 Slc25a20 Slc25a24 Slc30a2 Slc38a4 Slc40a1 Slc4a2 Smad6 Snx21 Snx7 Son Sorbs1 Sorl1 Sparc Sri Ssbp3
St8sia1 Stard10 Stard8 Suv39h1 Syde2 Tab2 Tagln Tax1bp3 Tceal9 Tcim Tcpm1 Tead4 Tex19.1 Tfap2c Tfdp1 Tfpi Tgm2 Thap1 Tigd2 Timm22 Tinagl1 Tle6 Tm6sf1 Tmcc3 Tmed5
Tmem37 Tmem41b Tmem98 Tmx1 Tnnc1 Tnnt1 Tnnt3 Lcp1 Tpm4 Trim47 Trpv2 Tspan9 Tst Tusc3 Unc5b Usp17la Usp2 Vamp8 Vegfa Vnn1 Wnk3 Wnt7b Xiap Zbtb10 Zc3hav1
Zc3hav1l Zcrb1 Zfand3 Zfp871 Zfpm1 Zmym5 Zswim8 Zyx

Study: PMID:16767105
